6-Hydroxymelatonin
Homo sapiens, Harmonizome dataset HMDB Metabolites of Enzymes

A member of the class of tryptamines that is melatonin with a hydroxy group substituent at position 6. (Chemical Entities of Biological Interest Ontology, CHEBI_2198)

Link: http://www.hmdb.ca/metabolites/HMDB04081
Set type: metabolite
Association: protein-metabolite associations by manual literature curation
Measurement: association by literature curation

Genes (24):
CYP1B1 CYP2D6 CYP2C18 CYP4X1 CYP2C8 CYP1A2 CYP2C19 CYP2A13 CYP2B6 CYP2F1 CYP2E1 CYP1A1 CYP3A4 CYP2S1 CYP3A7 CYP19A1 CYP3A43 CYP2J2 CYP4B1 CYP2A7 CYP3A5 CYP2A6 CYP2C9 CYP4Z1
